Abnormal Sternum Morphology (MP:0000157)
Mus musculus, Enrichr library KOMP2 Mouse Phenotypes 2022

Set type: genes associated with a phenotype
Resource: https://www.mousephenotype.org/

Genes (71):
Rnf135, Pcdhb13, Cep55, Tmem8b, Lage3, Snd1, Arih1, Alad, Serpine1, Auh, Adamtsl3, Pah, Slc30a2, Pan3, Nexmif, Plek2, Dgke, Phka1, Ptp4a1, Ppat, Hsd17b4, Vps33a, Ankrd48, Phf20l1, Trim16,
Osbpl8, Smchd1, Pgbd5, Fbrsl1, A2ml1, Myo6, Rad54l2, Mfsd1, Rnase6, Fer, Gls2, Hmbox1, Hagh, Gpcpd1, Lamp3, Ifit3, Dip2c, Kdm3b, Mink1, Spns3, Adnp2, Pcdha2, Tenm4, Mrap, Jade2,
Sacs, Klhl12, Slc36a1, Upf3b, Mtmr11, Gsdmc, Dennd5b, Ubl7, Dync1li1, Osbp, Naa25, Aass, Hps6, Myh8, Tubgcp2, Atp2c2, Pgbd1, Arhgap10, Ypel2, Tagln2, Aasdh
